Set: mRNA splice site selection (GO:0006376)
Species: Caenorhabditis elegans
Database: WormEnrichr library GO Biological Process AutoRIF Predicted zscore
Set type: genes predicted for the term from their co-expression with genes already linked to it

Genes (200):
F44E2.7, F48C1.5, swsn-7, rig-4, ceh-58, kbp-2, htz-1, taf-10, mau-8, bath-38, rnp-2, tag-65, sorf-1, set-5, mdt-19, rad-54.L2, F32D8.4, fbxo-11.2, C02F5.13, nuaf-6, cec-4, cash-1, D1046.18, mei-1, pabp-2,
ska-1, let-502, fbxa-206, sld-5, ztf-8, nrd-1, dnc-6, emg-1, set-1, dyrb-1, ccm-3, glrx-22, F54E7.9, wdr-37, gfl-1, let-418, snu-23, EEED8.15, rnf-126, K04G7.1, cdc-5L, hda-3, pbrm-1, gldi-4, apc-11,
C06A6.2, T26A5.6, nfyb-1, pen-2, swsn-4, grp-1, pqn-21, rsp-6, C09E7.4, mdt-18, mrg-1, C35D10.6, ZK632.14, bre-5, K05C4.7, smut-1, taf-7.1, T07F10.3, hsb-1, T20F10.8, snfc-5, lsm-3, egl-26, C16C10.4, sir-2.4,
W05H9.2, nbet-1, pcmd-1, set-25, C02B10.4, athp-2, bcl-7, ZK353.9, rfc-3, C41D11.9, psf-3, rbm-22, wdr-20, adbp-1, nhj-1, dpy-26, F13H10.8, cfap-20, mix-1, chd-1, tres-1, mvb-12, ZK484.3, T23F11.4, Y43F8C.7,
mes-4, mec-6, Y108G3AL.2, W09G3.8, ina-1, B0286.1, F54B3.1, ecps-2, C36B1.14, JC8.7, ZK1127.13, erg-28, thk-1, ZK185.1, thoc-2, C23H3.5, dscc-1, arl-5, chaf-1, maea-1, mes-3, jhdm-1, nyn-2, dhhc-4, trr-1,
lin-65, ash-2, mdt-20, F57B10.8, ekl-4, lin-37, mbd-2, T02E1.2, F49C12.11, dpy-30, ZC250.2, Y119C1B.10, D2030.8, lig-4, leo-1, lido-9, brc-1, Y71H2AM.6, mdt-28, Y54G11A.9, T28D9.1, F35D2.3, cwf-19L2, sec-20, rbr-2,
F10G8.9, C56E6.2, ubr-5, prp-40, mag-1, rpb-7, B0025.4, C05C8.5, orc-2, hel-1, F54D5.5, fcd-2, tram-1, ergi-3, rnf-121, thoc-5, clec-212, bra-2, F52D10.2, top-1, tost-1, Y57G11C.33, dnj-22, trul-1, F22B5.10,
T23G11.4, F10E9.7, lhpp-1, mtk-1, xnp-1, F25H2.4, sec-12, baz-2, aap-1, C53A5.17, cks-1, trpp-5, csn-6, pab-2, lin-26, K04B12.2, josd-1, hmr-1, ubc-18, epc-1, rtfo-1, exc-4, dcr-1, mdt-10, T07A9.15
